Gene set: cish
Organism: Homo sapiens
Source: Harmonizome dataset GeneRIF Biological Term Annotations
Set type: biological term
Association: gene-biological term associations from literature-supported statements describing functions of genes
Measurement: association by literature curation
cytokine inducible SH2-containing protein. The protein encoded by this gene contains a SH2 domain and a SOCS box domain. The protein thus belongs to the cytokine-induced STAT inhibitor (CIS), also known as suppressor of cytokine signaling (SOCS) or STAT-induced STAT inhibitor (SSI), protein family. CIS family members are known to be cytokine-inducible negative regulators of cytokine signaling. The expression of this gene can be induced by IL2, IL3, GM-CSF and EPO in hematopoietic cells. Proteasome-mediated degradation of this protein has been shown to be involved in the inactivation of the erythropoietin receptor. Multiple transcript variants encoding different isoforms have been found for this gene. [provided by RefSeq, Aug 2008] (NCBI Entrez Gene Database, 1154)

Genes (11):
- CDKN2A (cyclin dependent kinase inhibitor 2A)
- CISH (cytokine inducible SH2 containing protein)
- EGFR (epidermal growth factor receptor)
- ERBB2 (erb-b2 receptor tyrosine kinase 2)
- IGH (immunoglobulin heavy locus)
- MKI67 (marker of proliferation Ki-67)
- NR1H4 (nuclear receptor subfamily 1 group H member 4)
- PDCD1 (programmed cell death 1)
- SOCS1 (suppressor of cytokine signaling 1)
- SOCS2 (suppressor of cytokine signaling 2)
- SOCS3 (suppressor of cytokine signaling 3)
